# ECTODERMAL DYSPLASIA WITH FACIAL DYSMORPHISM AND ACRAL, OCULAR, AND BRAIN ANOMALIES

Organism: Rattus norvegicus
Source: Rat Genome Database disease ontology annotations
Evidence codes: ISO sequence orthology

This disease is characterized by linear hypopigmentation and craniofacial asymmetry in association with ocular, dental, and acral anomalies.

Genes annotated directly (1):
- Rhoa (ras homolog family member A): ISO from OMIM; ISO from ClinVar PMID:20709748

Identifier: DOID:9003047
Synonyms: Ectodermal dysplasia with facial dysmorphism and acral, ocular, and brain anomalies, somatic mosaic; EDFAOB; RHOA-RELATED DISORDER
Parent terms: is a ectodermal dysplasia; is a congenital nervous system abnormality; is a Hypopigmentation; is a Craniofacial Abnormalities
